Organism: Macaca mulatta
Source: Gene Ontology annotations
Aspect: biological process
Evidence codes: IBA biological aspect of ancestor; IEA electronic annotation

Genes annotated directly (6):
- DHDDS (dehydrodolichyl diphosphate synthase subunit): involved in, IEA
- SRD5A3 (steroid 5 alpha-reductase 3): involved in, IEA; IBA
- DPM2 (dolichyl-phosphate mannosyltransferase subunit 2, regulatory): involved in, IEA
- DPM1 (dolichyl-phosphate mannosyltransferase subunit 1, catalytic): involved in, IEA
- NUS1 (NUS1 dehydrodolichyl diphosphate synthase subunit): involved in, IEA; IBA
- DOLK (dolichol kinase): involved in, IBA; IEA

GO term: dolichyl monophosphate biosynthetic process
The chemical reactions and pathways resulting in the formation of dolichyl monophosphate, a phosphorylated dolichol derivative.
Identifier: GO:0043048
Synonyms: dolichyl monophosphate anabolism; dolichyl monophosphate biosynthesis; dolichyl monophosphate formation; dolichyl monophosphate synthesis
Parent terms: is a phospholipid biosynthetic process
